Organism: Schizosaccharomyces pombe
Source: PomBase single-locus phenotype annotations

Genes whose perturbation gives this phenotype (1):
- gtb1 (gamma-tubulin): gtb1-Q10A (amino_acid_mutation, Not assayed or wild type, cell growth assay) PMID:18418055; gtb1-K5A (amino_acid_mutation, Not assayed or wild type, cell growth assay) PMID:18418055

Phenotype: viable curved vegetative cell with long curved interphase microtubules
A cell morphology phenotype in which a vegetatively growing cell is viable, is curved along the long axis, and contains interphase cytoplasmic microtubules that are longer than normal and curved. In a curved cell, the long axis follows a smooth bend rather than a straight line.
Identifier: FYPO:0004864
Synonyms: curved viable cell with elongated curved interphase microtubules; viable curved cell with long curved interphase microtubules during vegetative growth; viable curved vegetative cell with long curved cytoplasmic microtubules during mitotic interphase; viable curved vegetative cell with long curved interphase cytoplasmic microtubules
Parent terms: is a viable curved vegetative cell; is a long curved interphase microtubules
